# hydrogen peroxide metabolic process

Organism: Homo sapiens
Source: Harmonizome dataset GO Biological Process Annotations
Set type: biological process
Association: gene-biological process associations from curated gene annotations
Measurement: association by literature curation

The chemical reactions and pathways involving hydrogen peroxide (H2O2), a potentially harmful byproduct of aerobic cellular respiration which can cause damage to DNA. (Gene Ontology, GO_0042743)

Genes (30):
CAT, CYBA, CYBB, CYP1A1, CYP1A2, DUOX1, DUOX2, DUOXA1, DUOXA2, EGFR, EPX, GPX1, GPX3, GPX4, HBB, LPO, MAOB, MPO, NCF1, NOX1, PARK7, PRDX1, PRDX2, PRDX3, PRDX6,
PXDN, PXDNL, SOD1, SOD2, TPO

Link: http://amigo.geneontology.org/amigo/term/GO:0042743
